negative regulation of cytoplasmic mRNA processing body assembly
Sus scrofa, Gene Ontology annotations

Any process that decreases the rate, frequency, or extent of the aggregation, arrangement and bonding together of proteins and RNA molecules to form a cytoplasmic mRNA processing body.

Identifier: GO:0010607
Parent terms: is a regulation of cytoplasmic mRNA processing body assembly; is a negative regulation of organelle assembly
Regulates: negatively regulates P-body assembly
Aspect: biological process
Evidence codes: IEA electronic annotation

Genes annotated directly (1):
- NBDY (negative regulator of P-body association): involved in, IEA
